# immunodeficiency 128

Organism: Caenorhabditis elegans
Source: Alliance of Genome Resources disease annotations
Evidence codes: IEA electronic annotation

A T cell, B cell, and NK cell deficiency that is characterized by the onset of recurrent bacterial and viral infections in the first year of life and that has material basis in homozygous mutation in the COPG1 gene on chromosome 3q21.

Associated genes (1):
- copg-1 (Coatomer subunit gamma;putative coatomer subunit gamma): implicated via orthology, IEA based on COPG1 (Hsa)

Identifier: DOID:0061093
Synonyms: IMD128
Parent terms: is a autosomal recessive disease; is a T cell, B cell, and NK cell deficiency
